Organism: Saccharomyces cerevisiae S288C
Source: Alliance of Genome Resources disease annotations
Evidence codes: IEA electronic annotation

Associated genes (1):
- YLR001C (uncharacterized protein): implicated via orthology, IEA based on Postn (Mmu)

Further genes annotated to more specific terms (13):
- ATG7 (Atg7p)
- ATG8 (ubiquitin-like protein ATG8)
- DFG10 (putative polyprenol reductase)
- HSL7 (protein arginine N-methyltransferase)
- IKI3 (Elongator subunit IKI3)
- MRK1 (putative serine/threonine protein kinase MRK1)
- RCH1 (Rch1p)
- RIM11 (serine/threonine protein kinase RIM11)
- TDA5 (Tda5p)
- VPS30 (beclin 1)
- YDL114W (short-chain dehydrogenase/reductase)
- YPR003C (uncharacterized protein)
- YVC1 (Yvc1p)

Disease: bone structure disease
A bone disease that has material basis in an abnormality in the location or function of the skeletal structure.
Identifier: DOID:0080010
Synonyms: ABNORMAL BONE STRUCTURE
Parent terms: is a bone disease
Child terms with annotated genes: scoliosis (6); bone deterioration disease (6); spondylosis (1); spondylolysis (1); Spinal Curvatures (7)
